Phenotype: decreased body temperature
Species: Rattus norvegicus
Database: Rat Genome Database, Mammalian Phenotype annotations
Description: less than the level of heat natural to a living being
Identifier: MP:0005534
Synonyms: hypothermia; reduced body temperature
Parent terms: is a abnormal body temperature

Genes whose perturbation gives this phenotype (1):
- Gimap5 (GTPase, IMAP family member 5): PMID:17705691
